Relations of Homo sapiens ACTR1A in curated interaction databases, through Pathway Commons

ACTR1A interacts with ACADSB (BioGRID) [PMID 26344197]; ACBD3 (BioGRID) [PMID 35831314]; ACTA2 (BioGRID) [PMID 33961781]; ACTB (BioGRID) [PMID 12857853, 35271311]; ACTC1 (BioGRID) [PMID 30890647]; ACTG1 (BioGRID) [PMID 35271311]; ACTR10 (IntAct/BioGRID) [PMID 12857853, 20360068, 22863883, 26344197, 33961781, 34079125]; ACTR1B (IntAct/BioGRID) [PMID 20360068, 22863883, 22939629, 26186194, 28514442, 33961781 and 1 more]; ADAMTSL4 (HPRD) [PMID 16189514]; AGR2 (BioGRID) [PMID 30575818]; AHCY (IntAct) [PMID 28877994]; AHNAK2 (IntAct/BioGRID) [PMID 30021884]; AIMP2 (BioGRID) [PMID 31792442]; AKR7A2 (BioGRID) [PMID 33961781]; ALMS1 (BioGRID) [PMID 34079125]; ANLN (BioGRID) [PMID 31586073]; APEX1 (BioGRID) [PMID 28986522]; ARFGAP2 (BioGRID) [PMID 34079125]; ATXN3 (BioGRID) [PMID 30455355]; AURKA (BioGRID) [PMID 32989298]; BAG1 (BioGRID) [PMID 34428256]; BAP1 (BioGRID) [PMID 35446349]; BCR (BioGRID) [PMID 34079125]; BICD2 (IntAct/BioGRID) [PMID 11483508, 30021884, 34079125]; BIRC3 (BioGRID) [PMID 30948266].
ACTR1A interacts with BMERB1 (IntAct/BioGRID) [PMID 28514442]; BTF3 (BioGRID) [PMID 33644029]; BZW1 (BioGRID) [PMID 35831314]; C1orf198 (BioGRID) [PMID 34079125]; CACYBP (BioGRID) [PMID 34079125]; CAD (BioGRID) [PMID 26344197]; CAMK2B (BioGRID) [PMID 36736316]; CAMK2D (BioGRID) [PMID 36736316]; CAMK2G (BioGRID) [PMID 36736316]; CAPRIN1 (BioGRID) [PMID 35831314]; CAPZA1 (BioGRID) [PMID 33961781]; CAPZA2 (IntAct/BioGRID) [PMID 20360068, 26186194, 26496610, 28514442, 33961781]; CAPZB (BioGRID) [PMID 33961781, 35271311]; CCAR1 (BioGRID) [PMID 26344197]; CCNF (BioGRID) [PMID 33729478, 36114006]; CCT2 (BioGRID) [PMID 33961781, 34079125]; CCT3 (BioGRID) [PMID 33961781, 34079125]; CCT4 (BioGRID) [PMID 33961781, 34079125]; CCT5 (BioGRID) [PMID 34079125]; CCT6A (BioGRID) [PMID 33961781, 34079125]; CCT6B (BioGRID) [PMID 33961781]; CCT7 (BioGRID) [PMID 33961781]; CCT8 (BioGRID) [PMID 34079125]; CD274 (BioGRID) [PMID 32941674]; CDC37 (BioGRID) [PMID 34079125].
ACTR1A interacts with CDC45 (BioGRID) [PMID 26344197]; CDC5L (IntAct/BioGRID) [PMID 20467437]; CDK5RAP2 (IntAct) [PMID 35709258]; CEP170B (BioGRID) [PMID 34079125]; CFTR (IntAct/BioGRID) [PMID 26618866, 29924966, 31324722, 36012204]; CHD4 (BioGRID) [PMID 35831314]; CIC (BioGRID) [PMID 29844126]; CIP2A (BioGRID) [PMID 34079125]; CLASP1 (BioGRID) [PMID 35271311]; CLASP2 (BioGRID) [PMID 35271311]; CLEC16A (BioGRID) [PMID 36538041]; CLIP1 (BioGRID) [PMID 35271311]; COG3 (BioGRID) [PMID 22863883]; COMMD8 (BioGRID) [PMID 34079125]; COPS5 (IntAct/BioGRID) [PMID 21145461]; CPVL (BioGRID) [PMID 33961781]; CTTN (IntAct) [PMID 28877994]; CUL1 (IntAct/BioGRID) [PMID 21145461]; CUL3 (IntAct/BioGRID) [PMID 21145461, 35563538]; CYLD (BioGRID) [PMID 27591049]; DCTN1 (IntAct/BioGRID/HPRD) [PMID 7878030, 20360068, 26344197, 26638075, 27173435, 28514442 and 3 more]; DCTN2 (IntAct/BioGRID) [PMID 20360068, 22863883, 22939629, 26186194, 26344197, 27173435 and 5 more]; DCTN3 (IntAct/BioGRID) [PMID 20360068, 22863883, 33961781, 34079125]; DCTN4 (IntAct/BioGRID/HPRD) [PMID 10671518, 20360068, 22863883, 26344197, 28718761, 33961781 and 2 more]; DCTN5 (IntAct/BioGRID) [PMID 20360068, 26344197, 33961781, 35831314].
ACTR1A interacts with DCTN6 (IntAct/BioGRID) [PMID 20360068, 28514442, 33961781]; DEFB127 (IntAct/BioGRID) [PMID 28514442]; DEK (BioGRID) [PMID 35831314]; DENND5A (BioGRID) [PMID 34079125]; DENND5B (BioGRID) [PMID 34079125]; DHCR7 (BioGRID) [PMID 34079125]; DLD (IntAct/BioGRID) [PMID 29128334]; DNAH10 (BioGRID) [PMID 34079125]; DNAJA1 (BioGRID) [PMID 35831314]; DNM1L (IntAct/BioGRID) [PMID 29128334]; DUSP13A (BioGRID) [PMID 27432908]; DUSP13B (BioGRID) [PMID 27432908]; DUX4 (BioGRID) [PMID 26816005]; DYNC1H1 (IntAct/BioGRID) [PMID 26496610, 34079125, 35271311]; DYNC1I1 (BioGRID) [PMID 28718761]; DYNC1I2 (BioGRID) [PMID 28718761, 35271311]; DYNC1LI1 (BioGRID) [PMID 34079125, 35271311]; DYNC1LI2 (BioGRID) [PMID 34079125, 35271311]; DYNLL1 (BioGRID) [PMID 35271311]; DYNLL2 (BioGRID) [PMID 35271311]; DYRK1A (BioGRID) [PMID 30773093]; EHHADH (IntAct/BioGRID) [PMID 30021884]; EML4 (BioGRID) [PMID 35831314]; ESR1 (IntAct/BioGRID) [PMID 31527615]; ESR2 (IntAct) [PMID 25604459].
ACTR1A interacts with FBP1 (BioGRID) [PMID 33961781]; FKBP4 (BioGRID) [PMID 34079125]; FLII (BioGRID) [PMID 35831314]; FNBP1 (BioGRID) [PMID 35831314]; FZR1 (BioGRID) [PMID 33306668]; G3BP1 (BioGRID) [PMID 26777405]; GANAB (BioGRID) [PMID 35831314]; GLMN (BioGRID) [PMID 34079125]; GSN (BioGRID) [PMID 33961781]; HDAC1 (BioGRID) [PMID 35831314]; HDAC2 (BioGRID) [PMID 35831314]; HDAC6 (BioGRID) [PMID 19737819, 35676659]; HEXIM1 (BioGRID) [PMID 29845934]; HLA-B (IntAct) [PMID 17353931]; HNF4A (BIND) [PMID 14988562]; HNRNPU (BioGRID) [PMID 35831314]; HOOK1 (BioGRID) [PMID 34079125]; HSP90B1 (BioGRID) [PMID 35831314]; HSPA1A (BioGRID) [PMID 32687490]; HSPA1B (BioGRID) [PMID 32687490]; HSPA7 (BioGRID) [PMID 32687490]; HSPA8 (BioGRID) [PMID 32687490]; HUWE1 (BioGRID) [PMID 25147182]; INAVA (IntAct/BioGRID) [PMID 28514442]; IWS1 (IntAct/BioGRID) [PMID 26496610].
ACTR1A interacts with JUN (IntAct) [PMID 25609649]; KIFBP (BioGRID) [PMID 34079125]; KLHL2 (IntAct/BioGRID) [PMID 28514442, 33961781]; KPNA2 (BioGRID) [PMID 35831314]; KPNA3 (BioGRID) [PMID 26344197]; KPNA4 (BioGRID) [PMID 26344197]; LARP7 (BioGRID) [PMID 26725010, 29845934]; LIN28A (IntAct) [PMID 34816099]; LMNB1 (BioGRID) [PMID 22863883]; LRRFIP1 (BioGRID) [PMID 35831314]; LRRK2 (IntAct) [PMID 24687852, 31046837]; MAPRE1 (IntAct/BioGRID) [PMID 26496610, 35271311]; MAPT (IntAct) [PMID 35063084]; MATR3 (BioGRID) [PMID 35831314]; MAX (BIND) [PMID 12808131]; MCM4 (BioGRID) [PMID 35831314]; MCM6 (BioGRID) [PMID 35831314]; MCM7 (BioGRID) [PMID 22939629, 35831314]; MECOM (BioGRID) [PMID 30462309]; MED4 (IntAct/BioGRID) [PMID 25281560]; MEN1 (BioGRID) [PMID 35850772]; MEPCE (BioGRID) [PMID 29845934]; MIS18A (IntAct/BioGRID) [PMID 28514442]; MOB3C (BioGRID) [PMID 37536630]; MOV10 (BioGRID) [PMID 22658674].
ACTR1A interacts with MSH6 (BioGRID) [PMID 35831314]; MTA2 (BioGRID) [PMID 35831314]; MYC (BioGRID) [PMID 29467282]; MYCBP (BioGRID) [PMID 22863883]; MYH10 (BioGRID) [PMID 35831314]; MYH9 (BioGRID) [PMID 22939629]; NAPA (IntAct) [PMID 28877994]; NAPG (IntAct) [PMID 28877994]; NASP (BioGRID) [PMID 35831314]; NCAPD2 (BioGRID) [PMID 35831314]; NCAPG (BioGRID) [PMID 35831314]; NCAPH (BioGRID) [PMID 35831314]; NDN (IntAct/BioGRID) [PMID 32529326]; NEK4 (IntAct/BioGRID) [PMID 25798074]; NFX1 (BioGRID) [PMID 31059266]; NIN (IntAct/BioGRID) [PMID 26638075, 28718761]; NINL (BioGRID) [PMID 26485645, 28718761]; NTRK1 (BioGRID) [PMID 25921289]; NUDC (BioGRID) [PMID 34079125]; NUDCD2 (BioGRID) [PMID 34079125]; NUDCD3 (BioGRID) [PMID 34079125]; NUMA1 (BioGRID/HPRD) [PMID 10504299]; NUP133 (BioGRID) [PMID 22863883]; NXF1 (BioGRID) [PMID 22658674]; PACSIN3 (BioGRID) [PMID 26344197].
ACTR1A interacts with PDCL3 (BioGRID) [PMID 33961781, 34079125]; PDGFD (IntAct/BioGRID) [PMID 28514442]; PFDN2 (BioGRID) [PMID 34079125]; PFDN5 (BioGRID) [PMID 34079125]; PFDN6 (BioGRID) [PMID 34079125]; PHGDH (IntAct) [PMID 28877994]; PIH1D1 (BioGRID) [PMID 34079125]; PLEC (IntAct/BioGRID) [PMID 30021884]; PLEKHA4 (BioGRID) [PMID 31091453]; PLEKHA7 (IntAct) [PMID 28877994]; PLSCR1 (HPRD) [PMID 16189514]; POLR2D (BioGRID) [PMID 26344197]; PPP4R1 (BioGRID) [PMID 34079125]; PPP4R3A (BioGRID) [PMID 35831314]; PPT1 (BioGRID) [PMID 26217791]; PRDM16 (BioGRID) [PMID 30462309]; PRKAB2 (IntAct) [PMID 24625528]; PRKCSH (BioGRID) [PMID 35831314]; PRKN (BioGRID) [PMID 35256949, 35509820]; PRMT1 (BioGRID) [PMID 35831314]; PRMT5 (BioGRID) [PMID 35831314]; PRNP (BioGRID) [PMID 36543142]; PSMC4 (BioGRID) [PMID 22939629]; PSMD1 (BioGRID) [PMID 22939629, 34079125]; PTBP3 (IntAct) [PMID 22575643].
ACTR1A interacts with PTEN (BioGRID) [PMID 18307411]; PTGES3 (BioGRID) [PMID 35831314]; RAB5A (IntAct/BioGRID) [PMID 31980649]; RAF1 (BioGRID) [PMID 34079125]; RB1CC1 (BioGRID) [PMID 34226595]; RBBP4 (BioGRID) [PMID 35831314]; RBM25 (BioGRID) [PMID 35831314]; RBM39 (BioGRID) [PMID 28302793]; RCOR1 (BioGRID) [PMID 35831314]; RECQL4 (BioGRID) [PMID 29229926]; RIC8A (IntAct/BioGRID) [PMID 28514442]; RIOK1 (BioGRID) [PMID 21081503]; RNF181 (BioGRID) [PMID 29511261]; RPAP3 (BioGRID) [PMID 34079125]; RPN1 (IntAct) [PMID 28877994]; RPRD1B (IntAct) [PMID 28877994]; RPS3A (BioGRID) [PMID 34079125]; RPSA (IntAct) [PMID 28877994]; RRBP1 (IntAct) [PMID 28877994]; RRS1 (BioGRID) [PMID 22939629]; RSPRY1 (IntAct) [PMID 28877994]; SAFB (IntAct) [PMID 28877994]; SCARB2 (IntAct/BioGRID) [PMID 30833792]; SCFD1 (BioGRID) [PMID 34079125]; SDC4 (IntAct) [PMID 28877994].
ACTR1A interacts with SEC13 (IntAct) [PMID 28877994]; SEC23A (IntAct) [PMID 28877994]; SEC23B (IntAct) [PMID 28877994]; SEC24C (IntAct) [PMID 28877994]; SEH1L (IntAct) [PMID 28877994]; SEMA7A (IntAct) [PMID 28877994]; SEPHS1 (IntAct) [PMID 28877994]; SEPTIN2 (IntAct) [PMID 28877994]; SEPTIN7 (IntAct) [PMID 28877994]; SERPINH1 (IntAct) [PMID 28877994]; SET (IntAct) [PMID 28877994]; SETD1A (IntAct) [PMID 28877994]; SF1 (IntAct) [PMID 28877994]; SF3A1 (BioGRID) [PMID 26344197]; SF3A3 (BioGRID) [PMID 26344197]; SFPQ (IntAct) [PMID 28877994]; SGF29 (IntAct) [PMID 28877994]; SGTA (IntAct) [PMID 28877994]; SH3GL1 (IntAct) [PMID 28877994]; SH3KBP1 (IntAct) [PMID 28877994]; SHKBP1 (IntAct) [PMID 28877994]; SIPA1L3 (IntAct) [PMID 28877994]; SLBP (IntAct) [PMID 28877994]; SLC16A11 (IntAct) [PMID 28666119]; SMARCC2 (BioGRID) [PMID 35831314].
ACTR1A interacts with SMC2 (BioGRID) [PMID 35831314]; SMC4 (BioGRID) [PMID 35831314]; SMN1 (IntAct) [PMID 28877994]; SMN2 (IntAct) [PMID 28877994]; SMTN (IntAct) [PMID 28877994]; SMURF1 (BioGRID) [PMID 23184937]; SNCA (IntAct/BioGRID) [PMID 18614564]; SNRNP70 (IntAct) [PMID 28877994]; SNW1 (IntAct/BioGRID) [PMID 20467437, 28877994]; SNX9 (IntAct) [PMID 28877994]; SORBS1 (IntAct) [PMID 28877994]; SORBS2 (IntAct) [PMID 28877994]; SOX2 (BioGRID) [PMID 34732716]; SPAG9 (BioGRID) [PMID 35831314]; SPINT1 (IntAct) [PMID 28877994]; SPTAN1 (IntAct) [PMID 28877994]; SPTBN1 (IntAct/HPRD) [PMID 8991093, 28877994]; SPTBN2 (BioGRID/HPRD) [PMID 11357136, 11461920]; SQSTM1 (IntAct/BioGRID) [PMID 28877994, 30581152]; SRC (IntAct) [PMID 28877994]; SRRM2 (IntAct) [PMID 28877994]; SRRT (IntAct) [PMID 28877994]; SSH2 (BioGRID) [PMID 34079125]; SSR1 (IntAct) [PMID 28877994]; STIP1 (BioGRID) [PMID 33239621, 34079125].
ACTR1A interacts with STK24 (BioGRID) [PMID 35831314]; STOML2 (IntAct) [PMID 28877994]; STON2 (IntAct) [PMID 28877994]; SUB1 (BioGRID) [PMID 35831314]; SUGT1 (BioGRID) [PMID 34079125]; TCP1 (BioGRID) [PMID 33961781, 34079125]; TEX101 (IntAct/BioGRID) [PMID 30097533]; TNIP2 (BioGRID) [PMID 27609421]; TOP3B (BioGRID) [PMID 35748872]; TRIM28 (BioGRID) [PMID 29955894]; TRIM67 (BioGRID) [PMID 36215168]; TTC1 (BioGRID) [PMID 34079125]; TTC4 (BioGRID) [PMID 34079125]; TUBA8 (BioGRID) [PMID 30021884]; TUBB4B (BioGRID) [PMID 35271311]; TWF1 (IntAct/BioGRID) [PMID 20360068, 34079125]; TWF2 (BioGRID) [PMID 34079125]; TXNDC9 (BioGRID) [PMID 34079125]; TXNL1 (BioGRID) [PMID 34079125]; UBC (BioGRID) [PMID 16196087]; UBE2L6 (BioGRID) [PMID 27684187]; UBE2M (BioGRID) [PMID 28581483]; UBE4A (BioGRID) [PMID 35831314]; UBR5 (BioGRID) [PMID 26344197]; UFL1 (BioGRID) [PMID 32807901].
ACTR1A interacts with USP15 (BioGRID) [PMID 35831314]; VBP1 (BioGRID) [PMID 34079125]; VCP (BioGRID) [PMID 29540532]; VEZT (BioGRID) [PMID 34079125]; VIRMA (BioGRID) [PMID 29507755]; VPS50 (BioGRID) [PMID 35831314]; WDHD1 (BioGRID) [PMID 35831314]; WDR5 (BioGRID) [PMID 33022573]; YWHAB (BioGRID) [PMID 35271311]; ZFC3H1 (IntAct/BioGRID) [PMID 26496610]; ZNF598 (BioGRID) [PMID 28685749]; ZRANB1 (BioGRID) [PMID 35944360]; ZUP1 (BioGRID) [PMID 29576527]; ZW10 (BioGRID) [PMID 26344197].